# 3-methylglutaconic aciduria type 1

Organism: Rattus norvegicus
Source: Alliance of Genome Resources disease annotations
Evidence codes: IEA electronic annotation

A 3-methylglutaconic aciduria that has material basis in homozygous or compound heterozygous mutation in the AUH gene on chromosome 9q22.31.

Associated genes (2):
- Auh (AU RNA binding methylglutaconyl-CoA hydratase): implicated via orthology, IEA based on AUH (Hsa), CG8778 (Dme)
- Echdc2 (enoyl CoA hydratase domain containing 2): implicated via orthology, IEA based on CG8778 (Dme)

Identifier: DOID:0110002
Synonyms: 3-methylglutaconic aciduria type I; 3-methylglutaconyl-CoA hydratase deficiency; 3MG-CoA hydratase deficiency; AUH-RELATED DISORDER; MGA1; MGA type I
Parent terms: is a autosomal recessive disease; is a 3-methylglutaconic aciduria
